Marshall-Smith syndrome
Danio rerio, Alliance of Genome Resources disease annotations

A syndrome that is characterized by advanced bone age, failure to thrive, respiratory problems, dysmorphic facial features, and variable mental retardation.

Identifier: DOID:0050858
Synonyms: MRSHSS
Parent terms: is a septooptic dysplasia; is a bone development disease; is a syndrome; is a Multiple Abnormalities; is a Craniofacial Abnormalities
Evidence codes: IEA electronic annotation

Associated genes (2):
- nfixa (nuclear factor I/Xa): implicated via orthology, IEA based on NFIX (Hsa)
- nfixb (nuclear factor I/Xb): implicated via orthology, IEA based on NFIX (Hsa)
